Signature: Leukemia_Takagaki04_30genes_DownRegulated
Species: Homo sapiens
Database: GeneSigDB
Description: Table 1b. The thirty most down-regulated genes in CCRF-CEM/10-2 cells relative to CCRFCEM cells after 24 h of incubation
Tissue: Leukemia
Study organism: Human
Platform: Custom cDNA Array
Source paper: PMID 15632314, Table1b1

Genes (28):
- GTPBP4 (GTP binding protein 4)
- SIGMAR1 (sigma receptor chaperone 1)
- UBE2E1 (ubiquitin conjugating enzyme E2 E1)
- NDUFV2 (NADH:ubiquinone oxidoreductase core subunit V2)
- ALDOA (aldolase, fructose-bisphosphate A)
- REPIN1 (replication initiator 1)
- RPL32 (ribosomal protein L32)
- S100A11 (S100 calcium binding protein A11)
- UQCRC1 (ubiquinol-cytochrome c reductase core protein 1)
- RPS3 (ribosomal protein S3)
- PHB1 (prohibitin 1)
- RPL21 (ribosomal protein L21)
- TPI1 (triosephosphate isomerase 1)
- RPS6 (ribosomal protein S6)
- PKM (pyruvate kinase M1/2)
- RPLP0 (ribosomal protein lateral stalk subunit P0)
- NHP2 (NHP2 ribonucleoprotein)
- RACK1 (receptor for activated C kinase 1)
- SLC29A1 (solute carrier family 29 member 1 (Augustine blood group))
- PABPC1 (poly(A) binding protein cytoplasmic 1)
- UBE2L3 (ubiquitin conjugating enzyme E2 L3)
- METTL1 (methyltransferase 1, tRNA methylguanosine)
- GTF2B (general transcription factor IIB)
- GRSF1 (G-rich RNA sequence binding factor 1)
- CD4 (CD4 molecule)
- SCO1 (synthesis of cytochrome C oxidase 1)
- EBNA1BP2 (EBNA1 binding protein 2)
- RPL29 (ribosomal protein L29)
